Organism: Homo sapiens
Source: Harmonizome dataset CTD Gene-Chemical Interactions
Set type: chemical
Association: gene-chemical associations by manual literature curation
Measurement: association by literature curation

Genes (9):
- CREB1 (cAMP responsive element binding protein 1)
- CASP3 (caspase 3)
- BDNF (brain derived neurotrophic factor)
- ADORA2A (adenosine A2a receptor)
- HMOX1 (heme oxygenase 1)
- GRIA1 (glutamate ionotropic receptor AMPA type subunit 1)
- ADORA2B (adenosine A2b receptor)
- KLC2 (kinesin light chain 2)
- GDNF (glial cell derived neurotrophic factor)

Gene list: alpha-Amino-3-hydroxy-5-methyl-4-isoxazolepropionic Acid
Link: http://ctdbase.org/detail.go?type=chem&acc=D018350
